erythrokeratodermia variabilis et progressiva 1
Mus musculus, Alliance of Genome Resources disease annotations

An erythrokeratodermia variabilis that has material basis in heterozygous, homozygous, or compound heterozygous mutation in GJB3 on 1p34.3.

Identifier: DOID:0111195
Synonyms: EKVP1
Parent terms: is a erythrokeratodermia variabilis; is a autosomal dominant disease; is a autosomal recessive disease
Evidence codes: IEA electronic annotation

Associated genes (1):
- Gjb3 (gap junction protein, beta 3): implicated via orthology, IEA based on GJB3 (Hsa)
